Organism: Saccharomyces cerevisiae S288C
Source: Gene Ontology annotations
Aspect: cellular component
Evidence codes: IBA biological aspect of ancestor; IEA electronic annotation; IPI physical interaction

Genes annotated directly (2):
- CHC1: part of, IPI PMID:9171338; IEA; IBA
- CLC1: part of, IPI PMID:9171338

GO term: clathrin complex
A protein complex that consists of three clathrin heavy chains and three clathrin light chains, organized into a symmetrical three-legged structure called a triskelion. In clathrin-coated vesicles clathrin is the main component of the coat and forms a polymeric mechanical scaffold on the vesicle surface.
Identifier: GO:0071439
Synonyms: clathrin triskelion
Parent terms: is a membrane protein complex; part of clathrin coat
